pyrimidine nucleobase metabolic process
Homo sapiens, Harmonizome dataset GO Biological Process Annotations 2015

The chemical reactions and pathways involving pyrimidine nucleobases, 1,3-diazine, organic nitrogenous bases. (Gene Ontology, GO_0006206)

Link: http://amigo.geneontology.org/amigo/term/GO:0006206
Set type: biological process

Genes (34):
- DPYSL4 (dihydropyrimidinase like 4)
- TK2 (thymidine kinase 2)
- RRM1 (ribonucleotide reductase catalytic subunit M1)
- UMPS (uridine monophosphate synthetase)
- UPB1 (beta-ureidopropionase 1)
- CRMP1 (collapsin response mediator protein 1)
- NT5C (5', 3'-nucleotidase, cytosolic)
- TK1 (thymidine kinase 1)
- NT5M (5',3'-nucleotidase, mitochondrial)
- DHODH (dihydroorotate dehydrogenase (quinone))
- TYMP (thymidine phosphorylase)
- NT5C3A (5'-nucleotidase, cytosolic IIIA)
- UPP1 (uridine phosphorylase 1)
- CAD (carbamoyl-phosphate synthetase 2, aspartate transcarbamylase, and dihydroorotase)
- CDA (cytidine deaminase)
- UCK2 (uridine-cytidine kinase 2)
- UCK1 (uridine-cytidine kinase 1)
- DPYS (dihydropyrimidinase)
- DPYSL3 (dihydropyrimidinase like 3)
- DPYD (dihydropyrimidine dehydrogenase)
- AGXT2 (alanine--glyoxylate aminotransferase 2)
- NT5E (5'-nucleotidase ecto)
- MAPK1 (mitogen-activated protein kinase 1)
- ALDH6A1 (aldehyde dehydrogenase 6 family member A1)
- DCK (deoxycytidine kinase)
- TET2 (tet methylcytosine dioxygenase 2)
- CMPK1 (cytidine/uridine monophosphate kinase 1)
- TYMS (thymidylate synthetase)
- UPP2 (uridine phosphorylase 2)
- DPYSL5 (dihydropyrimidinase like 5)
- DPYSL2 (dihydropyrimidinase like 2)
- DCTD (dCMP deaminase)
- DUT (deoxyuridine triphosphatase)
- NT5C1A (5'-nucleotidase, cytosolic IA)
